Disease: spastic quadriplegic cerebral palsy
Species: Caenorhabditis elegans
Database: Alliance of Genome Resources disease annotations
Description: A spastic cerebral palsy that is characterized by non-progressive, variable spastic quadriparesis in multiple members of a family, in the absence of additional factors complicating pregnancy or birth, affecting all four limbs, and with difficulty with walking and talking.
Identifier: DOID:10970
Synonyms: inherited congenital spastic quadriplegia; inherited congenital spastic tetraplegia; quadriplegic infantile cerebral palsy; spastic quadriplegia; tetraplegic infantile cerebral palsy
Parent terms: is a spastic cerebral palsy
Child terms with annotated genes: Halperin-Birk syndrome (1); spastic quadriplegic cerebral palsy 2 (1); spastic quadriplegic cerebral palsy 3 (2)
Evidence codes: IEA electronic annotation

Associated genes (1):
- epg-6 (Ectopic P granules protein 6): implicated via orthology, IEA based on WDR45B (Hsa)

Further genes annotated to more specific terms (4):
add-2, vab-19, add-1, sec-31
